# Recurrent hand flapping

Organism: Homo sapiens
Source: Human Phenotype Ontology gene annotations

A type of repetitive behavior in which the affected individual repeatedly waves the hands and/or arms rhythmically.

Genes with this phenotype in their diseases (39):
- AFF2 (ALF transcription elongation factor 2): FRAXE intellectual disability (OMIM:309548, 1/4); FRAXE intellectual disability (ORPHA:100973, frequent)
- ASXL3 (ASXL transcriptional regulator 3): Bainbridge-Ropers syndrome (OMIM:615485, 3/12); Bainbridge-Ropers syndrome (ORPHA:352577, occasional)
- BCL11A (BCL11 transcription factor A): Dias-Logan syndrome (OMIM:617101, 2/9)
- CCNK (cyclin K): intellectual developmental disorder with hypertelorism and distinctive facies (OMIM:618147, 1/4)
- CDK19 (cyclin dependent kinase 19): developmental and epileptic encephalopathy, 87 (OMIM:618916)
- CHD8 (chromodomain helicase DNA binding protein 8): intellectual developmental disorder with autism and macrocephaly (OMIM:615032, 1/1)
- CIC (capicua transcriptional repressor): intellectual developmental disorder, autosomal dominant 45 (OMIM:617600, 1/5)
- CSNK2A1 (casein kinase 2 alpha 1): Okur-Chung neurodevelopmental syndrome (OMIM:617062, 1/5)
- CUX2 (cut like homeobox 2): developmental and epileptic encephalopathy, 67 (OMIM:618141, 3/9)
- DHPS (deoxyhypusine synthase): neurodevelopmental disorder with seizures and speech and walking impairment (OMIM:618480, 3/5)
- FDXR (ferredoxin reductase): multiple mitochondrial dysfunctions syndrome 9B (OMIM:620887, 1/1)
- FMR1 (fragile X messenger ribonucleoprotein 1): fragile X syndrome (OMIM:300624, 5/13)
- GABBR2 (gamma-aminobutyric acid type B receptor subunit 2): neurodevelopmental disorder with poor language and loss of hand skills (OMIM:617903, 1/1)
- GRIK2 (glutamate ionotropic receptor kainate type subunit 2): neurodevelopmental disorder with impaired language and ataxia and with or without seizures (OMIM:619580, 1/11)
- HECW2 (HECT, C2 and WW domain containing E3 ubiquitin protein ligase 2): neurodevelopmental disorder with hypotonia, seizures, and absent language (OMIM:617268, 4/7)
- HERC2 (HECT and RLD domain containing E3 ubiquitin protein ligase 2): developmental delay with autism spectrum disorder and gait instability (OMIM:615516)
- HNRNPH2 (heterogeneous nuclear ribonucleoprotein H2): intellectual developmental disorder, X-linked, syndromic, Bain type (OMIM:300986, 1/6)
- KLHL20 (kelch like family member 20): neurodevelopmental disorder with early-onset seizures, facial dysmorphism, and behavioral abnormalities (OMIM:621390, 8/8)
- KMT5B (lysine methyltransferase 5B): intellectual developmental disorder, autosomal dominant 51 (OMIM:617788, 1/7)
- MBD5 (methyl-CpG binding domain protein 5): intellectual developmental disorder, autosomal dominant 1 (OMIM:156200, 1/2)
- MECP2 (methyl-CpG binding protein 2): Rett syndrome (OMIM:312750, 431/467)
- MSL2 (MSL complex subunit 2): Karayol-Borroto-Haghshenas neurodevelopmental syndrome (OMIM:620985, 2/5)
- NAA20 (N-alpha-acetyltransferase 20, NatB catalytic subunit): intellectual developmental disorder, autosomal recessive 73 (OMIM:619717, 1/5)
- NAV3 (neuron navigator 3): neurodevelopmental disorder with poor or absent speech, dysmorphic facies, and behavioral abnormalities (OMIM:621182, 2/10)
- NEXMIF (neurite extension and migration factor): X-linked intellectual disability, Cantagrel type (OMIM:300912, 1/2)
- NOVA2 (NOVA alternative splicing regulator 2): neurodevelopmental disorder with or without autistic features and/or structural brain abnormalities (OMIM:618859)
- OCA2 (OCA2 melanosomal transmembrane protein): Angelman syndrome due to maternal 15q11q13 deletion (ORPHA:98794, occasional)
- PDZD8 (PDZ domain containing 8): intellectual developmental disorder with autism and dysmorphic facies (OMIM:620021, 1/4)
- PRKAR1B (protein kinase cAMP-dependent type I regulatory subunit beta): Marbach-Schaaf neurodevelopmental syndrome (OMIM:619680, 1/6)
- RNU2-2 (RNA, U2 small nuclear 2): developmental and epileptic encephalopathy 119 (OMIM:621304, 1/1)
- RNU5B-1 (RNA, U5B small nuclear 1): neurodevelopmental disorder with seizures and joint laxity (OMIM:621302, 1/3)
- SLC4A10 (solute carrier family 4 member 10): neurodevelopmental disorder with hypotonia and characteristic brain abnormalities (OMIM:620746, 2/5)
- SYNGAP1 (synaptic Ras GTPase activating protein 1): SYNGAP1-related developmental and epileptic encephalopathy (ORPHA:544254, occasional)
- TAF4 (TATA-box binding protein associated factor 4): intellectual developmental disorder, autosomal dominant 73 (OMIM:620450, 1/1)
- TRAPPC6B (trafficking protein particle complex subunit 6B): neurodevelopmental disorder with microcephaly, epilepsy, and brain atrophy (OMIM:617862, 6/6)
- TRAPPC9 (trafficking protein particle complex subunit 9): intellectual developmental disorder, autosomal recessive 13 (OMIM:613192, 1/3)
- UBE3A (ubiquitin protein ligase E3A): Angelman syndrome due to maternal 15q11q13 deletion (ORPHA:98794, occasional); Angelman syndrome due to a point mutation (ORPHA:411511, occasional)
- UGGT1 (UDP-glucose glycoprotein glucosyltransferase 1): Congenital disorder of glycosylation, type IICC (OMIM:621381, 1/1)
- WSB2 (WD repeat and SOCS box containing 2): Luo-Agrawal neurodevelopmental syndrome (OMIM:621552, 1/3)

Identifier: HP:0100023
Parent terms: is a Stereotypic upper-extremity movements
